PD137458
Homo sapiens, Probes & Drugs

Targets (3):
- BTK (Bruton tyrosine kinase): cellular pActivity 5.3
- EGFR (epidermal growth factor receptor): covalent; biochemical pActivity 5.6
- MAP2K7 (mitogen-activated protein kinase kinase 7): inhibitor; covalent
